# guanine transmembrane transport

Organism: Sus scrofa
Source: Gene Ontology annotations
Aspect: biological process
Evidence codes: IEA electronic annotation

The process in which guanine is transported across a membrane.

Genes annotated directly (1):
- SLC29A2 (solute carrier family 29 member 2): involved in, IEA

Identifier: GO:1903716
Parent terms: is a guanine transport; is a purine nucleobase transmembrane transport
